Relations of Homo sapiens ASCL3 in MSigDB transcription factor motif sets, through Pathway Commons

ASCL3 has its expression controlled by CEBPA; GFI1; POU2F1; RELA; STAT5B; TLX2.